# RNA interference (GO:0016246)

Organism: Drosophila melanogaster
Source: FlyEnrichr library GO Biological Process 2018
Set type: genes annotated to a Gene Ontology biological process

Genes (31):
- AGO1 (Argonaute-1)
- AGO2 (Argonaute 2)
- armi (armitage)
- Ars2 (Arsenic resistance protein 2)
- aub (aubergine)
- bel (belle)
- blanks (blanks)
- Cbp20 (cap binding protein 20)
- Cbp80 (cap binding protein 80)
- Ccdc85 (Ccdc85)
- CG5877 (uncharacterized protein)
- cuff (cutoff)
- Dcr-1 (Dicer-1)
- Dcr-2 (Dicer-2)
- drosha (drosha)
- Gas41 (Gas41)
- heca (headcase)
- Hen1 (Hen1 methyltransferase)
- Hsc70-3 (Heat shock protein 70 cognate 3)
- Hsc70-4 (Heat shock protein 70 cognate 4)
- loqs (loquacious)
- mRpL44 (mitochondrial ribosomal protein L44)
- pcm (pacman)
- piwi (P-element induced wimpy testis)
- ppk29 (pickpocket 29)
- r2d2 (r2d2)
- Rm62 (Rm62)
- spn-E (spindle E)
- Tis11 (Tis11 zinc finger protein)
- trsn (translin)
- vig (vasa intronic gene)
